Organism: Drosophila melanogaster
Source: Gene Ontology annotations
Aspect: cellular component
Evidence codes: IBA biological aspect of ancestor; IEA electronic annotation; ISS sequence or structural similarity; NAS non-traceable author statement

Genes annotated directly (16):
- Cluap1 (Clusterin associated protein 1): part of, NAS PMID:15137945
- IFT20 (Intraflagellar transport 20): part of, NAS PMID:15137945
- IFT43 (Intraflagellar transport 43): part of, NAS PMID:15137945; IEA; ISS; IBA
- IFT46 (Intraflagellar transport 46): part of, NAS PMID:15137945
- IFT52 (Intraflagellar transport 52): part of, NAS PMID:15137945
- IFT54 (Intraflagellar transport 54): part of, NAS PMID:15137945
- IFT57 (Intraflagellar transport 57): part of, NAS PMID:15137945
- nompB (no mechanoreceptor potential B): part of, NAS PMID:15137945
- Oseg1 (Outer segment 1): part of, NAS PMID:15137945; IBA; ISS PMID:16435301
- Oseg2 (Outer segment 2): part of, NAS PMID:15137945
- Oseg4 (Outer segment 4): part of, NAS PMID:15137945; IBA; ISS PMID:16435301
- Oseg5 (Outer segment 5): part of, NAS PMID:15137945
- Oseg6 (Outer segment 6): part of, NAS PMID:15137945; IBA; ISS PMID:16435301
- rempA (reduced mechanoreceptor potential A): part of, NAS PMID:15137945; IBA
- Ttc26 (Tetratricopeptide repeat domain 26): part of, NAS PMID:15137945
- Ttc30 (Tetratricopeptide repeat domain 30): part of, NAS PMID:15137945

GO term: intraciliary transport particle A
The smaller subcomplex of the intraciliary transport particle; characterized complexes have molecular weights of 710-760 kDa.
Identifier: GO:0030991
Synonyms: intraflagellar transport complex A; intraflagellar transport particle A
Parent terms: is a protein-containing complex; part of intraciliary transport particle
